PMC4750464-Table S4.xlsx-Down-regulated-Gene Expression Data GSE53309 Z-ratio Of PI3K Inhibitors And Untreated Cells
Homo sapiens, Enrichr library Rummagene signatures

Study: PMC4750464, GSE53309
Set type: gene sets mined from supplementary tables of open-access papers
Resource: https://rummagene.com/

Labelled down (11):
- TIAM1 (TIAM Rac1 associated GEF 1)
- PAK1 (p21 (RAC1) activated kinase 1)
- ACTR3 (actin related protein 3)
- ACTR2 (actin related protein 2)
- PLCG1 (phospholipase C gamma 1)
- AKT1 (AKT serine/threonine kinase 1)
- PAK2 (p21 (RAC1) activated kinase 2)
- RASGRF1 (Ras protein specific guanine nucleotide releasing factor 1)
- PAK4 (p21 (RAC1) activated kinase 4)
- PARVB (parvin beta)
- RAF1 (Raf-1 proto-oncogene, serine/threonine kinase)
